Organism: Gallus gallus
Source: singleCellBase
Tissue: Muller glia

Markers, PMID 33004674 (3):
BHLHE23, CABP1, VSX2

Cell type: Bipolar cells, Muller glia
Papers: Gene regulatory networks controlling vertebrate retinal regeneration
